# Pax5 (paired box 5) (part 6 of 6)

Organism: Mus musculus
Source: UniBind robust binding sites
Method: ChIP-seq peaks with a well-placed motif match, within 1000 bases of a transcription start site; from most of the collection's experiments

Genes with a site, most supported first, continued:
ENSMUSG00000115100, Gm49134, Gm49307, Otx2os1, Tlr11, Ndrg2, Arhgef40, Trav6d-5, Trav8d-2, Trav9n-1, Trav8n-2, Trav14-1, Trav4-4-dv10, Trav13-5, Traj48, ENSMUSG00000096030, Rem2, Prmt5, Slc7a8, Cmtm5, Mir208a, Myh7, Jph4, Carmil3, Mdp1,
Rabggta, Ltb4r2, Cbln3, Khnyn, Mcpt8, Gja3, Il17d, Gm9012, Phf11d, ENSMUSG00000021983, 4930563I02Rik, ENSMUSG00000101797, Gm49298, ENSMUSG00000115531, Mir6541, Neil2, Fam167a, Mtmr9, Mir124a-1hg, Mir124a-1, Gm26225, Fbxo16, Clu, Gulo, Ptk2b,
Ebf2, ENSMUSG00000093744, Tnfrsf10b, Phyhip, Lgi3, Dok2, Gm37455, Fndc3a, Gm4606, Gm49131, ENSMUSG00000092272, Gm26251, Cnmd, Dach1, Tbc1d4, Lmo7, ENSMUSG00000053821, Scel, Rbm26, Gm23302, Mbnl2, Gm9395, Gpr18, Gpr183, Gm6254,
Selenop, Fbxo4, Ttc33, ENSMUSG00000087532, ENSMUSG00000098565, Nup155, Gm50456, Spef2, Brix1, Rad1, Gm24844, Gm5144, ENSMUSG00000115441, ENSMUSG00000115594, Cdh18, Gm48956, Gm49300, Gm49188, Nipal2, Vps13b, Fbxo43, Gm10384, Gm8705, ENSMUSG00000115230, Gm49438,
Taf2, Gm9920, Tbc1d31, Sqle, Washc5, Nsmce2, ENSMUSG00000099295, Gm20405, Sla, Ndrg1, Gpr20, Gm22106, Lynx1, ENSMUSG00000100880, ENSMUSG00000116380, ENSMUSG00000102028, Rhpn1, Gm9568, Mroh6, Hsf1, Bop1, Catsperq, Vps28, Tonsl, Cacng2,
ENSMUSG00000092375, Kctd17, C1qtnf6, Rac2, Elfn2, H1f0, Gm49544, Pick1, Gm49486, Cbx6, Npcd, Pdgfb, ENSMUSG00000088219, Mgat3, A430088P11Rik, ENSMUSG00000103520, Gm17597, Gm49476, Mei1, Septin3, Pheta2, Poldip3, Rnu12, Bik, Tspo,
Parvb, Shisal1, ENSMUSG00000116409, Gm49539, ENSMUSG00000089680, Cerk, ENSMUSG00000086424, ENSMUSG00000093831, ENSMUSG00000093394, Sco2, Shank3, Alg10, Mir7648, Adamts20, Gm38144, Amigo2, Slc48a1, Ccdc184, Gm29331, Rnd1, Fkbp11, Wnt1, Prkag1, Dnajc22, Kcnh3,
Gm49458, Gm16537, Gm25897, ENSMUSG00000116311, ENSMUSG00000084688, Tmdd1, Krt80, Mir1941, Krt7, Gm671, Krt1, Rarg, Myg1, ENSMUSG00000099099, Hoxc10, Hoxc9, D930007P13Rik, Gm37322, Nckap1l, Pde1b, ENSMUSG00000115961, ENSMUSG00000080485, Gm15539, ENSMUSG00000083579, Septin12,
Gm49534, ENSMUSG00000084475, Tekt5, Gm26822, Gm15897, Shisa9, Mir193b, A930007A09Rik, Gm15806, Gm15868, Abcc1, Spidr, ENSMUSG00000089861, Gm49595, Aifm3, Med15, Gm6048, Scarf2, Ess2, Gsc2, Vpreb1b, Zdhhc8, Cldn5, Cdc45, Ufd1,
2510002D24Rik, Gm28539, Gm43388, Iglv3, ENSMUSG00000105160, A930003A15Rik, ENSMUSG00000099233, Gm49598, Map6d1, ENSMUSG00000116913, Parl, Ap2m1, Vwa5b2, Gm49748, Ephb3, Ehhadh, Gm49607, Senp2, Etv5, Fetub, Gm49516, Gm41434, Fgf12, Mb21d2, 4632428C04Rik,
Hes1, ENSMUSG00000116617, ENSMUSG00000116793, Gm536, Pigz, Gm49731, Gm15729, Bex6, Ubxn7, Gm26769, Gm15657, Pdia5, Gm49567, Btnl12, Poglut1, Zbtb20, Gm9968, Boc, Mir3081, Cd200, 4930542D17Rik, Zpld1, Cep97, Tbc1d23, Gm49579,
4930453N24Rik, Gm45029, Mir99ahg, 4930478L05Rik, Mir155hg, Jam2, Map3k7cl, Krtap26-1, ENSMUSG00000116536, Gm49614, Ifnar2, A930006K02Rik, Gm49626, Gm49625, Gm7856, Rcan1, Gm49617, Ripply3, Sh3bgr, B3galt5, Dscam, Mx1, Tmprss2, Tiam2, ENSMUSG00000116620,
Gm41517, Fndc1, Tagap, Prr18, Airn, Tcte2, Afdn, Gm49936, Gm7177, Rgmb, Vmn2r-ps127, Zfp943, Zfp942, Zfp945, Tnfrsf12a, Grep1, Prss41, Atp6v0c, Caskin1, Rab26, ENSMUSG00000117423, Npw, Rpl3l, Hs3st6, Tmem204,
Gng13, Ccdc78, Gm50367, Metrn, Arhgdig, Luc7l, Neurl1b, Crebrf, Syngap1, Gm50295, ENSMUSG00000002250, ENSMUSG00000087693, Cdkn1a, Ppil1, Gm50068, Gm36199, Tuba-rs1, Dnah8, ENSMUSG00000089622, Rsph1, ENSMUSG00000013562, Gm49999, Notch3, ENSMUSG00000117392, Zfp870,
Zfp563, Marchf2, Kank3, Ndufa7, Rps28, Cd320, H2-K1, H2-Ab1, H2-Eb1, ENSMUSG00000092415, Tsbp1, ENSMUSG00000082103, ENSMUSG00000083020, 1110038B12Rik, Gm25744, Msh5, Clic1, Ly6g6d, Aif1, Ltb, Tnf, Lta, Gm22589, H2-D1, H2-Q4,
ENSMUSG00000079505, 4833427F10Rik, Ier3, Flot1, Tubb5, ENSMUSG00000087443, Mrps18b, Ppp1r10, Gm8810, H2-T5, Gm20478, H2-T3, ENSMUSG00000092240, Gm20545, ENSMUSG00000092460, Polr1has, Polr1h, Adgrf1, Gm16172, ENSMUSG00000117287, Rsph9, Mad2l1bp, Lrrc73, Gm47119, Mdfi,
Treml4, Treml1, Gm49893, Kif6, Gm9191, ENSMUSG00000044645, Kcnh8, Gm27217, Gm9214, Efhb, Pot1b, Rpl21-ps6, Plin5, Lrg1, Catsperd, Dus3l, Acsbg2, Acsbg3, Dennd1c, Tnfsf9, Gm11110, Trip10, Cntnap5c, Tmem232, Ndufv2,
Washc1, Mtcl1, Gm49937, ENSMUSG00000097154, Gm49923, Nlrc4, Ltbp1, ENSMUSG00000117415, Rpl21-ps7, ENSMUSG00000117442, Six2, ENSMUSG00000087710, Gm50011, ENSMUSG00000117628, Pigf, Cript, Gm15978, Epcam, Gm50040, Gm50041, Fbxo11, Gm22542, Ston1, Gtf2a1l, Nrxn1,
ENSMUSG00000073367, Gm7400, Jcad, Gm34804, Kif5b, ENSMUSG00000117519, Gm50055, Usp14, Gata6, Cables1, Mir1901, ENSMUSG00000097440, Ankrd29, Impact, Cdh2, Gm38410, Mocos, Celf4, Lims2, Myo7b, ENSMUSG00000089529, Bin1, ENSMUSG00000097413, ENSMUSG00000117730, Nme5,
Kdm3b, Spata24, Gm50318, Smim33, Sting1, Ube2d2a, Cxxc5, Gm41693, C330008A17Rik, Psd2, Cystm1, Cd14, Pcdhb1, Pcdhga1, Gm37118, Diaph1, ENSMUSG00000118056, Gm23205, Gm50344, Gm19100, ENSMUSG00000099488, Gm31019, Kctd16, Lars1, ENSMUSG00000048188,
ENSMUSG00000117792, Npy6r, Pggt1b, ENSMUSG00000046487, Sema6a, ENSMUSG00000086600, Snx2, Ppic, Gm33732, Gramd2b, ENSMUSG00000118153, Prrc1, ENSMUSG00000086607, Chsy3, Csf1r, Mir378a, Pcyox1l, Fbxo38, Spink10, Spink13, Gm50368, ENSMUSG00000118017, Gm50221, Alpk2, Malt1,
Gm37643, Gnal, Mppe1, Impa2, Cidea, B430212C06Rik, Ldlrad4, 4930546C10Rik, 4930503L19Rik, Stard6, Mro, Mapk4, Gm9925, BC031181, Gm50313, Dym, Ctif, Gm21886, Gm37015, ENSMUSG00000097593, ENSMUSG00000117842, ENSMUSG00000118225, Dipk1c, ENSMUSG00000089760, ENSMUSG00000088070,
Gm50386, Cbln2, Tmx3, Cpt1a, Tcirg1, Aldh3b1, Gm50327, Unc93b1, Acy3, Gstp1, Pitpnm1, ENSMUSG00000117873, Grk2, Rhod, A930001C03Rik, Syt12, Top6bl, Rbm4, Rin1, LOC132660285, ENSMUSG00000117807, Cst6, Fibp, Efemp2, Rnaseh2c,
Kat5, Ehbp1l1, Gm16538, Gm37376, Vps51, Batf2, Gpha2, Ppp2r5b, Mir5046, Gm53015, Ppp1r14b, Gm54798, Zfta, Zbtb3, Ubxn1, Lbhd1, Gm49403, Ints5, Tut1, Gm50324, ENSMUSG00000064032, Dagla, Pepf, Tmem132a, AW112010,
Ms4a19, Gm8369, Or5b3, ENSMUSG00000117711, ENSMUSG00000118353, Dmrt1, Dmrt3, Pum3, D930032P07Rik, Glis3, Slc1a1, Rln1, Pdcd1lg2, Gldc, ENSMUSG00000058816, Dkk1, Papss2, Pten, ENSMUSG00000117664, ENSMUSG00000098770, Lipa, Ifit3b, Ifit1, Ifit1bl2, Slc16a12,
Gm50112, Cyp26c1, Slc35g1, Cyp2c70, Tll2, Pik3ap1, Morn4, Golga7b, Chuk, Bloc1s2, Scd4, Gm20538, Hif1an, 1700039E22Rik, Lbx1, Fbxw4, Fgf8, Kcnip2, 4833438C02Rik, Psd, Slc68a1, Gm24610, Calhm2, Calhm1, Gm55328,
ENSMUSG00000097636, Gm50393, Rbm20, Gm16299, Adra2a, Gpam, ENSMUSG00000118099, Mir6715, ENSMUSG00000117827, Trub1, Gm50285, Gfra1, Shtn1, ENSMUSG00000110210, Emx2, Emx2os, 2700089I24Rik, Acbd7, Suv39h2, Bend7, Ccdc3, ENSMUSG00000087485, Gm13391, ENSMUSG00000025783, ENSMUSG00000102196,
Gm37730, Rbm17, Il2ra, Itga8, C1ql3, Cacnb2, ENSMUSG00000075525, Plxdc2, Nebl, Skida1, Msrb2, ENSMUSG00000089472, Gm13422, Gm38383, Gm38287, Lrrc26, Grin1os, Tmem141, Lcn6, Glt6d1, ENSMUSG00000087595, ENSMUSG00000076364, Ak8, Spaca9, Cfap77,
Setx, Rapgef1, ENSMUSG00000048316, ENSMUSG00000039798, ENSMUSG00000075416, 1700001O22Rik, Gpr107, D330023K18Rik, Exosc2, ENSMUSG00000090157, ENSMUSG00000050592, Plpp7, Prrc2b, Mir3154, Mir199b, Dnm1, Dpm2, Pip5kl1, ENSMUSG00000075405, Ak1, Zbtb34, Mvb12b, ENSMUSG00000086904, Gm13448, ENSMUSG00000083533,
ENSMUSG00000084768, Gm43760, ENSMUSG00000087187, Or1j8, Zbtb26, ENSMUSG00000105046, Gm27197, Nr5a1, ENSMUSG00000087164, Olfml2a, ENSMUSG00000098566, Gm13479, Gm25338, Gm13481, Lypd6b, Rnd3, Nmi, Gm13522, Acvr1, Upp2, Gm13572, Cd302, Gm13571, Tbr1, Fign,
Ttc21b, Bbs5, Phospho2, Cfap210, Klhl23, Gm13625, Sp5, Erich2, Erich2os, Cybrd1, ENSMUSG00000087789, Gm13663, Sp3, ENSMUSG00000086546, Hoxd13, Hoxd8, ENSMUSG00000052371, Ccdc141, Gm13943, Cerkl, Nckap1, Dusp19, Ctnnd1, Selenoh, Ube2l6,
Gm13715, Or5t16, Mtch2, Celf1, Spi1, ENSMUSG00000075036, Creb3l1, ENSMUSG00000087018, Phf21a, Mir7222, Trp53i11, Ext2, ENSMUSG00000083009, ENSMUSG00000081476, Gm10801, Gm13905, Gm13996, Elp4, Immp1l, Mpped2, Arl14ep, ENSMUSG00000096764, Fmn1, Gjd2, Gjd2os,
Zfp770, Meis2, Gm13982, Fsip1, Bub1b, Disp2, ENSMUSG00000084802, Knl1, Dnajc17, Zfyve19, Spint1, Dll4, Chac1, Rpap1, Pla2g4b, Capn3, Snap23, Ckmt1, Gm14021, Duoxa1, ENSMUSG00000087017, Sema6d, Gm17555, Astl, Adra2b,
Kcnip3, Bub1, Morrbid, AI847159, ENSMUSG00000103532, Gfra4, Adissp, ENSMUSG00000087405, Adra1d, Gm39938, Shld1, Gm38455, Bmp2, Gm14210, Ankef1, Jag1, Ism1, ENSMUSG00000085071, Gm5535, Gm26165, Gm11688, Snord17, Nkx2-2, 6430503K07Rik, 3300002I08Rik,
Zfp442, Snph, Angpt4, Fam110a, 6820408C15Rik, Zcchc3, Defb25, Id1, Efcab8, Chmp4b, Ahcy, ENSMUSG00000109877, Ncoa6, Uqcc1, Rpl21-ps9, ENSMUSG00000088637, Norad, Gm14169, Sla2, Gm20412, Gm25129, Mafb, Gm14221, Ptprt, 9430021M05Rik,
Gm11454, Tox2, Stk4, Wfdc2, Gm28163, Eya2, Gm11460, Sulf2, ENSMUSG00000085129, Gm14267, ENSMUSG00000093063, Arfgef2, ENSMUSG00000083436, ENSMUSG00000083661, Gm14262, Gm22704, Nfatc2, Atp9a, ENSMUSG00000086348, Aurka, Cstf1, Tfap2c, Zbp1, Rab22a, Ppp4r1l-ps,
Gnasas1, ENSMUSG00000098342, ENSMUSG00000098535, Ctsz, Gm14305, Sycp2, Gm17180, Lama5, Ntsr1, Bhlhe23, Gmeb2, 4930539M17Rik, Zfp704, Gm37468, Gm37836, Cyp7b1, Hltf, Gm43671, ENSMUSG00000085702, Usp13, Ccdc39, Sox2ot, Gm57858, Zfp267, Qrfpr,
Spry1, ENSMUSG00000106441, Gm42751, 1700017G19Rik, Intu, Mfsd8, Gm2011, Jade1, Pcdh18, Gm5103, Gm38160, Gm37261, Gm30074, Gm37170, Gm20750, Gm37007, Gm43804, Frem2, Gm21958, Rfxap, Spart, Wwtr1, 1700007F19Rik, ENSMUSG00000104586, Med12l,
Gm43570, P2ry13, ENSMUSG00000103986, ENSMUSG00000097968, Gm17402, Lxn, Gm18717, Gm20754, Gm17953, Fnip2, Gria2, Pdgfc, Npy2r, Lrat, Rbm46os, ENSMUSG00000102595, Dchs2, Tlr2, Sh3d19, Gm37493, Gm37855, Kirrel1, Ntrk1, Nes, Gm19439,
ENSMUSG00000097428, ENSMUSG00000092876, Mir3093, Gm3764, Mir9-1, ENSMUSG00000096792, Sema4a, Mir1905, Ubqln4, Lamtor2, Arhgef2, ENSMUSG00000093390, ENSMUSG00000105654, Clk2, Entrep3, ENSMUSG00000086389, She, Nup210l, Gm23723, Gm43712, Gm16048, Npr1, Ilf2, S100a4, Sprr2h,
S100a11, S100a10, Cgn, Vps72, Ctss, Golph3l, Gm42671, ENSMUSG00000106383, Anp32e, Vps45, H2ac18, Gm20634, ENSMUSG00000105610, Gm20633, H3c14, ENSMUSG00000095701, ENSMUSG00000095260, ENSMUSG00000098392, Ankrd34a, Gm5544, Gm42819, Adam30, Reg4, Tbx15, Gm43121,
Tent5c, ENSMUSG00000053957, Ptgfrn, Slc22a15, Nras, Gm29560, St7l, Capza1, Wnt2b, Cttnbp2nl, Inka2, I830077J02Rik, Gm38244, 2010016I18Rik, Kcna3, ENSMUSG00000050179, ENSMUSG00000106426, Gstm5, 4933431E20Rik, ENSMUSG00000089664, Gnai3, Sypl2, ENSMUSG00000105961, Cfap276, ENSMUSG00000081499,
Fndc7, ENSMUSG00000106108, Ntng1, Gm19147, Dph5, A930005H10Rik, Extl2, Slc30a7, Plppr4, Ptbp2, Tlcd4, Gm42928, Gm42929, Abca4, Prss12, ENSMUSG00000105784, Ndst3, Gm43327, Gm43005, Alpk1, ENSMUSG00000105527, Enpep, Gm43072, 6330410L21Rik, Cfi,
Col25a1, ENSMUSG00000106095, Lef1, Tet2, Gm42567, Cxxc4, Mir1895, ENSMUSG00000097911, Gm5105, Unc5c, ENSMUSG00000089737, Gbp7, Gm24728, Gm43445, ENSMUSG00000103334, Adgrl2, Gm43573, Ak5, ENSMUSG00000090163, Msh4, Depdc1a, Plag1, Gm23860, Gem, Akirin2,
4930509K18Rik, Nfx1, Myorg, Enho, Gm12406, Phf24, Tpm2, Reck, Fbxo10, Gm568, Nr4a3, Fsd1l, Zfp462, ENSMUSG00000085654, Ptpn3, 1700042G15Rik, ENSMUSG00000073846, D630039A03Rik, ENSMUSG00000086470, Zkscan16, ENSMUSG00000096713, Hdhd3, Alad, Col27a1, Gm25899,
Mllt3, Gm12631, Hacd4, Gm13284, ENSMUSG00000087659, Dmrta1, Gm23443, Ift74, Eqtn, Gm12708, Gm29064, Cyp2j6, Nfia, Kank4, Foxd3, ENSMUSG00000092763, 0610043K17Rik, Dnai4, Gm12802, Glis1, ENSMUSG00000092723, 4930407G08Rik, Podn, Echdc2, Ttc39a,
Spata6, ENSMUSG00000085323, Tmem275, Lurap1, Ccdc17, Hpdl, ENSMUSG00000086417, Urod, ENSMUSG00000087228, Ptprf, Ccdc30, Rimkla, Guca2b, Zmpste24, Nt5c1a, Gm25788, Oxct2a, Fhl3, Rspo1, Gm32371, Grik3, Oscp1, Eva1b, Tfap2e, AU040320,
Ncdn, Sfpq, Dlgap3, Zfp362, Ak2, Hpca, Rbbp4, Zbtb8os, Tssk3, Fam229a, Lck, Mir7016, 1700003M07Rik, Gm37711, Gmeb1, Med18, Ptafr, Smpdl3b, Tent5b, Zdhhc18, Pigv, Gm29942, Rps6ka1, Extl1, Paqr7,
Gm16224, Gm12982, ENSMUSG00000085002, Ifnlr1, Hmgcl, ENSMUSG00000059291, E2f2, Tcea3, Ephb2, ENSMUSG00000085833, Gm13002, Alpl, Ddost, Mul1, Camk2n1, Pla2g2c, Ubxn10, Htr6, ENSMUSG00000087943, ENSMUSG00000092909, Gm52956, Pax7, Fam131c, Clcnka, ENSMUSG00000086061,
Gm13053, Tmem51, Tmem51os1, Gm13122, Draxin, Ciroz, Gm13203, Cenps, Clstn1, Gm16188, Gm13091, Slc45a1, Rps15a-ps3, Gm23405, Thap3, Zbtb48, Gm13645, Smim1, Megf6, Arhgef16, Plch2, Prkcz, Tmem52, Mxra8os, Tnfrsf18,
Gm16008, Gm22897, ENSMUSG00000106272, Fam237b, Sri, Adam22, Abcb1a, Abcb1b, Gm5106, Tmem243, Speer1c, Sema3a, Gnai1, Ptpn12, Gm42660, Fgl2, Srpk2, ENSMUSG00000118576, Kcnh2, Asb10, Crygn, Gm43776, En2, Gm43610, ENSMUSG00000089975,
Hadha, Hadhb, Gm42765, Dpysl5, Mapre3, ENSMUSG00000106229, Slc30a3, Zfp512, ENSMUSG00000106950, Gm43809, Plb1, Gm43312, Depdc5, Spon2, Fgfr3, Mir7024, Gm22847, Add1, Mir7036b, Gm42867, E130018O15Rik, Htra3, Psapl1, Sorcs2, D5Ertd579e,
Jakmip1, Gm1043, ENSMUSG00000107307, Msx1, Tmem128, ENSMUSG00000107193, Gm43020, Gm42555, Gm43184, Gm43504, ENSMUSG00000029089, Ppargc1a, Gm43176, Sepsecs, 5033403H07Rik, Rbpj, Pgcka1, C030018K13Rik, Gm3716, Fam114a1, Mir574, Gm43628, Limch1, ENSMUSG00000096290, Nipal1,
Txk, Gm43499, Slc10a4, Gm42572, Lrrc66, Gm42802, Srp72, Spmap2l, Spink2, Rest, Mir5098, Stap1, Mkrn1-ps1, Slc4a4, Gm9958, Rassf6, Gm19619, Btc, Shroom3, Sowahb, Gm42602, Gm42601, Naa11, ENSMUSG00000097516, ENSMUSG00000045238,
Fgf5, Cfap299, Vamp9, Gm43510, Gm15777, Hpse, Aff1, Hsd17b13, Spp1, Gm42793, Pkd2, Gbp4, Gbp11, ENSMUSG00000085771, Gm43818, n-R5s173, Ephx4, Gm42902, Tmem271rt, Vmn2r-ps21, ENSMUSG00000106028, Crlf2, Zfp1007, Zfp605, Ttc28,
Gm42778, Grk3, Gm43246, ENSMUSG00000104576, Lhfpl7, Sgsm1, Cmklr1, Tmem119, Gm42797, Ssh1, Foxn4, ENSMUSG00000086302, Mir7028, Git2, Gm9936, 4930519G04Rik, Oasl1, Gm13822, Srsf9, ENSMUSG00000107353, Gm13842, Vsig10, ENSMUSG00000072688, Ksr2, Tesc,
Gm42545, Hrk, Gm43785, Gm43788, ENSMUSG00000086847, Gm10390, Cfap73, Dtx1, Gm43068, Mir7031, Ift81, A930024E05Rik, Rhof, Cfap251, Gm42907, Gm42908, Gm15751, Gm43133, Gm42651, Mir7032, Zfp664, Gm42838, Tmem132b, ENSMUSG00000094875, Gm42495,
Adgrd1, Mrps17, Tpst1, Kctd7, Galnt17, Gm43483, Gm43481, Gtf2ird1, Gm42882, Abhd11os, Nsun5, ENSMUSG00000094372, Hspb1, Dtx2, Upk3b, Lrwd1, Sh2b2, 4933404O12Rik, Ephb4, ENSMUSG00000090873, Actl6b, Tfr2, Cops6, 1700123K08Rik, A430033K04Rik,
Pdgfa, 6330403L08Rik, Psmg3, Gm26938, Gm43195, Rbakdn, 2900089D17Rik, Arpc1b, Zkscan5, Gpr12, Gsx1, Pomp, Gm43600, Gm50627, Gm15408, Gm15411, Alox5ap, Gm20488, Gm43150, N4bp2l2, ENSMUSG00000106734, Ppp1r9a, ENSMUSG00000089890, Tmem106b, Cav2,
Cav1, ENSMUSG00000085264, Met, ENSMUSG00000098767, Cftr, ENSMUSG00000107127, Gm26021, Ccdc136, ENSMUSG00000092956, Flnc, Podxl, Plxna4, Chchd3, Gm1401, Fmc1, Gm15697, Clec2l, Moxd2, Gm37878, Trbv10, Trbv12-1, Trbv12-2, ENSMUSG00000076479, Trbj1-1, Trbj1-2,
Trbj1-3, Trbj1-4, Trbj1-5, Trbj1-6, Gstk1, Fam131b, Ezh2, Gm25283, ENSMUSG00000093085, Zfp467, Gimap8, ENSMUSG00000108117, Gimap7, Pals2, Osbpl3, Hoxa1, Hotairm1, ENSMUSG00000098537, Hoxa3, Hoxa9, Mir196b, Hoxa11, ENSMUSG00000086427, ENSMUSG00000098435, ENSMUSG00000098717,
ENSMUSG00000098969, Gm24355, Creb5, Prr15, Crhr2, Gm44061, Gm8574, Gm4761, Igkv17-121, Igkv9-120, Igkv11-118, ENSMUSG00000106630, Igkv15-101, Igkv12-89, Gm42543, Igkv4-81, Igkv4-77, Igkv4-62, Igkv4-57-1, Igkv4-57, Igkv5-45, Igkv5-43, Igkv5-39, Igkv18-36, Igkv1-35,
Igkv7-33, Igkv8-21, Igkv8-18, Igkv6-17, Igkj1, Igkj2, Igkj3, Gm26628, Tmem150a, Ggcx, Sh2d6, Gcfc2, Eva1a, Ino80b, ENSMUSG00000108780, Tet3, B230319C09Rik, Stambp, Tex261, Dysf, Egr4, Snrnp27, Antxr1, Gm44414, Arhgap25,
Gm44198, ENSMUSG00000108118, ENSMUSG00000108120, Hmces, Gm26636, Gata2, Gm44207, Cfap100, Wnt7a, ENSMUSG00000108804, Prickle2, Mir7041, Lrig1, Uba3, Gm6681, 1700049E22Rik, Gxylt2, ENSMUSG00000107989, Pdzrn3, Gm44169, Chl1, Gm44439, ENSMUSG00000107714, Gm16433, Bhlhe40,
0610040F04Rik, Lhfpl4, Emc3, Fancd2, Atp2b2, Slc6a11, Slc6a1, Hrh1, Atg7, ENSMUSG00000107411, Syn2, ENSMUSG00000097486, Snora7a, Gm44206, Mbd4, Ift122, Marchf8, Gm44957, Depp1, Ret, B4galnt3, Gm44124, Mical3, Tuba8, Slc6a12,
Necap1, Vmn2r25, Lrrc23, Gpr162, ENSMUSG00000055818, Mlf2, Chd4, Mir3098, ENSMUSG00000030337, Cd27, Plekhg6, ENSMUSG00000101191, Cd9, ENSMUSG00000101162, Akap3, Gm43635, Gm42738, Tspan11, Tspan9, Gm44190, Gm44371, ENSMUSG00000030363, BC035044, Clec2d, Clec12b,
Clec7a, Klrd1, Ybx3, Tas2r121, Tas2r109, ENSMUSG00000107602, Gm17088, Gm17089, Apold1, Hebp1, Gm44069, Arhgdib, Eps8, Irag2, ENSMUSG00000108161, Gm44086, Fgfr1op2, Ints13, ENSMUSG00000107964, Gm17216, ENSMUSG00000070995, Gm44115, ENSMUSG00000095288, Gm43908, Bicd1,
Cnot3, ENSMUSG00000085039, Gm15931, Tnni3, Gm15873, Ube2s, Nat14, Zfp579, Zfp784, Ccdc106, Gm15510, Gm44862, Zfp954, Gm44697, ENSMUSG00000098900, ENSMUSG00000110105, Gm45283, ENSMUSG00000109594, Gm45409, C5ar2, Npas1, Gm8209, Ceacam9, Prkd2, Ptgir,
Pnma8a, Hif3a, Ccdc61, ENSMUSG00000074355, ENSMUSG00000086533, Irf2bp1, Rsph6a, Dmwd, Mir3100, Six5, Rtn2, ENSMUSG00000108854, Ppp1r13l, Ckm, Mark4, Bcam, Gm26600, Ceacam19, Zfp180, Zfp235, Zfp114, Zfp111, Zfp109, ENSMUSG00000118444, ENSMUSG00000108360,
Plaur, ENSMUSG00000097215, Zfp526, Erf, Prr19, Tmem145, Tgfb1, Snrpa, Actmap, Pld3, 2310022A10Rik, ENSMUSG00000108592, Timm50, Sirt2, Nfkbib, Rinl, Gm44699, Rasgrp4, Sipa1l3, Zfp30, Zfp260, ENSMUSG00000109049, Lrfn3, Hcst, Aplp1,
Dmkn, Ffar2, ENSMUSG00000097750, Mir7050, Fxyd1, Gm45096, Gm35611, Cebpa, Gm45091, Gpatch1, Cep89, Faap24, Slc7a9, Pdcd5, Tshz3, Zfp536, ENSMUSG00000101153, Vstm2b, AW146154, Gm20449, Nkg7, Gm44818, 2310002F09Rik, Klk1b16, Gm45122,
Shank1, Gm44646, Mybpc2, Nr1h2, Gm18256, Med25, Fuz, Snord35b, Slc17a7, Tead2, Ppfia3, Mtag2, Gm45619, Ntf5, Hsd17b14, ENSMUSG00000003271, Grin2d, Kdelr1, Gm5331, Svip, Gm44894, Nipa1, Gm44936, Peg12, Gm32633,
Adamts17, Ttc23, Synm, Gm45102, Pgpep1l, Rgma, A730056A06Rik, Sv2b, 1500012K07Rik, Gm44962, Akap13, AU020206, Agbl1, ENSMUSG00000052629, ENSMUSG00000059146, Mir7-2, Mir9-3hg, Mir9-3, ENSMUSG00000108616, Ticrr, Mesp1, Mesp2, Zfp710, Hddc3, Fes,
Furin, Crtc3, Zscan2, Homer2, Ramac, Gm45867, Hdgfl3, Adamtsl3, Gm44919, Stard5, Gm16638, Gm44926, Gm44848, Ctsc, Rab38, Gm8183, Dlg2, ENSMUSG00000054061, Gm15413, Alg8, Thrsp, Rsf1os1, Myo7a, ENSMUSG00000097749, Map6,
Gm45591, Gm25409, Or2at4, Mir3102, Gm45070, Stard10, Mir139, Trim21, ENSMUSG00000052749, Trim30c, Or52n4, Dchs1, Lmo1, Nrip3, Scube2, Dennd5a, Irag1, Pth, ENSMUSG00000030664, Sox6, Pik3c2a, ENSMUSG00000108461, ENSMUSG00000064971, Itpripl2, Acsm2,
Dcun1d3, Cacng3, Lcmt1, Zkscan2, Gsg1l, Lat, Apobr, ENSMUSG00000108382, Tlcd3b, Spn, Tbc1d10b, ENSMUSG00000000486, Dctpp1, Gm39090, ENSMUSG00000087530, Armc5, Bag3, Mcmbp, Gm44778, ENSMUSG00000082988, Ate1, Hmx2, Gm10584, ENSMUSG00000109137, Nkx1-2,
Gm15582, Dock1, Clrn3, 5830432E09Rik, Mgmt, Nkx6-2, Msx3, Fuom, Gm29799, Ifitm2, Gm45717, Ifitm1, Ifitm3, Ptdss2, Sct, Rplp2, Krtap5-23, Krtap5-25, Kcnq1, Nap1l4, Tnfrsf26, E230032D23Rik, Osbpl5, Ppfia1, Fgf15,
Ctxn1, Timm44, Gm44911, ENSMUSG00000109056, Rab20, ENSMUSG00000096957, Naxd, Gm45560, Gm15347, Dcun1d2, ENSMUSG00000107742, Gas6, Cdc16, Tdrp, ENSMUSG00000106670, Kbtbd11, Gm37844, Defb40, Ckap2, Thsd1, Smim19, Slc20a2, Gm15346, Ap3m2, ENSMUSG00000054822,
Tcim, Nsd3, Gm45411, Adgra2, Brf2, Adrb3, ENSMUSG00000109674, Rnf122, Gm9951, Mir6395, ENSMUSG00000110178, Dusp4, Gm16793, Gm38414, Gm35520, Dlc1, AI429214, Slc7a2, Fat1, ENSMUSG00000110409, Ccdc110, Slc25a4, Gm45607, Wwc2, Hand2os1,
ENSMUSG00000110289, Aadat, ENSMUSG00000087266, ENSMUSG00000110514, Atp13a1, Cilp2, ENSMUSG00000110545, Sugp1, Mau2, Hapln4, Nr2c2ap, Tmem161a, Abhd8, Mrpl34, Slc27a1, Niban3, Jak3, Fcho1, Zfp709, ENSMUSG00000084610, Gm18924, Nwd1, ENSMUSG00000109873, Arhgap10, ENSMUSG00000097882,
Gm2253, Zfp827, Gm45602, Gm45539, Gm25267, Il15, Rnf150, Scoc, Gipc1, Palm3, ENSMUSG00000074215, Ier2, Rtbdn, Gm25506, Gng14, Gpt2, ENSMUSG00000089301, Zfp423, Gm53040, Gm45496, Nod2, Rpgrip1l, Fto, Irx5, Lpcat2,
ENSMUSG00000109669, Mir138-2, Gm15889, Cpne2, Cx3cl1, Mmp15, Csnk2a2, ENSMUSG00000077125, Gm10631, Gm45887, Tk2, Cmtm4, Cdh16, Hsf4, Exoc3l, E2f4, Plekhg4, Kctd19, Lrrc36, Gfod2, Lcat, Cdh3, Has3, Zfhx3, Mir3108,
Pkd1l3, Calb2, Ddx19a, ENSMUSG00000118613, Mlkl, Wdr59, Bcar1, Cfdp1, Tmem231, Gm25766, 4933408N05Rik, ENSMUSG00000085688, ENSMUSG00000092818, Sdr42e1, Atp2c2, Meak7, Foxc2, Gm26815, ENSMUSG00000097783, Zcchc14, ENSMUSG00000077421, ENSMUSG00000097812, Gm37497, Zfp469, Gm45353,
Cyba, Mvd, Trappc2l, Galns, Pabpn1l, Mir6396, Gm10612, Cdh15, Cpne7, Spata2l, Gm38092, ENSMUSG00000094270, Rhou, 4732419C18Rik, Gm45866, Rab4a, Fam89a, Map3k21, Mir21c, Zfp1006, Gm10722, Gm11168, Gm10720, Gm10719, Mir101c,
Yap1, Gm45494, Trpc6, Ccdc82, ENSMUSG00000074508, ENSMUSG00000090602, ENSMUSG00000111743, Gm24067, Gm47079, Spc24, ENSMUSG00000111446, Cnn1, Elof1, Pigyl, 1810064F22Rik, Jam3, Gm48901, ENSMUSG00000097701, 4930517E14Rik, ENSMUSG00000111655, Gm39317, Kirrel3, Rpusd4, Sir2l1, Ei24,
Robo3, Siae, Spa17, Tbrg1, Or8g4, Or10d5j, Or10g9, Scn3b, ENSMUSG00000087047, Mir100hg, ENSMUSG00000111462, ENSMUSG00000111167, Tbcel, Grik4, Abcg4, Dpagt1, ENSMUSG00000060380, Bcl9l, Gm47230, Phldb1, Ift46, Kmt2a, ENSMUSG00000110773, Ube4a, Jaml,
Scn2b, Fxyd2, Gm48135, Bace1, Sidt2, Gm40518, Nxpe1-ps, Rexo2, Bco2, Il18, Alg9, Layn, Gm32742, Gm47828, Poglut3, Tnfaip8l3, Cib2, Chrna5, Isl2, Gm17226, ENSMUSG00000110957, Sin3a, Cyp1a2, Cyp1a1, Gm17231,
Ubl7, Mir6385, Loxl1, Cd276, ENSMUSG00000103486, Hcn4, Bbs4, Lrrc49, ENSMUSG00000052143, ENSMUSG00000111033, Gm34424, Paqr5, ENSMUSG00000111193, Coro2b, Smad3, Lctl, Snapc5, Slc24a1, Gm47350, Igdcc4, Igdcc3, ENSMUSG00000095892, Gm17749, Rbpms2, Csnk1g1,
Ca12, C2cd4a, ENSMUSG00000086399, Fam81a, Gm10642, Aldh1a2, Myzap, Cgnl1, Gm27152, Gm27255, Rsl24d1, Unc13c, Gm20649, Leo1, Tmod3, Tmod2, Gclc, Gm47824, Gsta4, Ddx43, ENSMUSG00000090724, ENSMUSG00000087052, Phip, ENSMUSG00000111839, Sh3bgrl2,
ENSMUSG00000111820, Gm2109, Elovl4, Me1, A330041J22Rik, Cyb5r4, ENSMUSG00000094179, Gm29608, Ctsh, Plod2, B430319G15Rik, Paqr9, Xrn1, ENSMUSG00000097777, C78334, Gm37195, ENSMUSG00000100522, C430002N11Rik, Nmnat3, Mrps22, ENSMUSG00000103857, 1600029I14Rik, Ephb1, Amotl2, Slco2a1,
Rab6b, Srprb, 5830418P13Rik, ENSMUSG00000085168, Tmem108, Cpne4, Col6a6, Twf2, Pcbp4, Dock3, ENSMUSG00000092963, Rbm5, Gm23856, Uba7, Gm20661, Ccdc71, Lamb2, ENSMUSG00000092915, Prkar2a, Gm37714, ENSMUSG00000103785, Uqcrc1, Plxnb1, Nme6, ENSMUSG00000070282,
Gm42432, Pth1r, Als2cl, Tmie, Ccrl2, Pdcd6ip, Gm47950, Fbxl2, Cmtm7, Osbpl10, ENSMUSG00000095467, Gm17396, ENSMUSG00000097240, Eomes, Golga4, Slc22a13, Acaa1a, Scn5a, Gm49427, Mobp, ENSMUSG00000111498, Myrip, Eif1b, D830035M03Rik, Ctnnb1,
Vipr1, Zbtb47, ENSMUSG00000097820, Ackr2, Zfp660, 1110059G10Rik, Kif15, Ccr2, Shroom4, Usp27x, Gm14379, Flicr, Ppp1r3f, Ccdc22, Gm36995, Prickle3, Gm14703, Gpkow, Praf2, ENSMUSG00000082617, Glod5, Was, Gm14493, Gm26314, Usp9x,
Nyx, Rp2, Jade3, Zfp300, Il13ra1, Lonrf3, Akap17b, Nkap, Apln, Rab33a, Or5bh3, ENSMUSG00000094897, Rap2c, Fhl1, Rbmx, Fgf13, F9, Eola1, Cd99l2, Trex2, Haus7, Dusp9, Slc6a8, Gdi1, Slc10a3,
ENSMUSG00000080254, Gm15378, ENSMUSG00000082244, Rab39b, ENSMUSG00000088278, Dmd, Tasl, Arx, Fam90a1b, Apoo, ENSMUSG00000081796, Spin4, Mir223, Pja1, Eda, Igbp1, Gdpd2, Dlg3, Snx12, Med12, Nhsl2, Rps4x, Hdac8, 5330434G04Rik, Cypt2,
Cox7b, Pgk1, P2ry10, Itm2a, Hmgn5, Apool, ENSMUSG00000083699, ENSMUSG00000094864, ENSMUSG00000070641, Timm8a1, ENSMUSG00000084086, ENSMUSG00000082955, Tbc1d8b, Psmd10, Atg4a, Nxt2, Tmem164, ENSMUSG00000081928, Maged2, Hsd17b10, Nbdy, ENSMUSG00000109128, Ptchd1, Gm15156, Map7d2,
ENSMUSG00000082810, Rbbp7, Ca5b, ENSMUSG00000084689, Piga, Gm17604, Tceanc, Gm1720, Gm15239, Frmpd4, G530011O06Rik
